# Ramipril

Organism: Homo sapiens
Source: Harmonizome dataset CTD Gene-Chemical Interactions
Set type: chemical
Association: gene-chemical associations by manual literature curation
Measurement: association by literature curation

A dipeptide that is the prodrug for ramiprilat, the active metabolite obtained by hydrolysis of the ethyl ester group. An angiotensin-converting enzyme (ACE) inhibitor, used to treat high blood pressure and congestive heart failure. (Chemical Entities of Biological Interest Ontology, CHEBI_8774)

Genes (14):
ACE, BAX, BCL2, BMP7, CCL2, CES1, KNG1, NOS1, NOS3, PTGS2, REN, SLC15A1, SLC15A2, TGFB1

Link: http://ctdbase.org/detail.go?type=chem&acc=D017257
